SA node cell action potential (GO:0086015)
Homo sapiens, miEAA, GO Annotations indirect mature

microRNAs (35):
hsa-miR-455-3p hsa-miR-647 hsa-miR-6516-5p hsa-miR-4464 hsa-miR-1910-3p hsa-miR-5589-3p hsa-miR-4801 hsa-miR-133a-3p hsa-miR-877-3p hsa-miR-377-5p hsa-miR-5006-3p hsa-miR-133b hsa-miR-122-5p hsa-miR-4755-5p hsa-miR-6811-5p hsa-miR-557 hsa-miR-1228-3p hsa-miR-4748 hsa-miR-4446-5p hsa-miR-4537 hsa-miR-507 hsa-miR-3162-3p hsa-miR-2467-3p hsa-miR-6511b-5p hsa-miR-6499-3p
hsa-miR-335-5p hsa-miR-6086 hsa-miR-329-5p hsa-miR-4257 hsa-miR-6883-3p hsa-miR-192-5p hsa-miR-1-3p hsa-miR-1827 hsa-miR-4731-3p hsa-miR-6511a-5p
